tRNA(Phe) (7-(3-amino-3-carboxypropyl)wyosine37-C2)-hydroxylase activity
Rattus norvegicus, Gene Ontology annotations

Catalysis of the reaction: 2-oxoglutarate + O2 + 7-[(3S)-(3-amino-3-carboxypropyl)]-wyosine37 in tRNAPhe = succinate + carbon dioxide + 7-(2-hydroxy-3-amino-3-carboxypropyl)-wyosine37 in tRNAPhe.

Identifier: GO:0102524
Synonyms: tRNAPhe (7-(3-amino-3-carboxypropyl)wyosine37-C2)-hydroxylase activity
Parent terms: is a 2-oxoglutarate-dependent dioxygenase activity; is a catalytic activity, acting on a tRNA
Aspect: molecular function
Evidence codes: IBA biological aspect of ancestor; IEA electronic annotation; ISO sequence orthology

Genes annotated directly (1):
- Tyw5 (tRNA-yW synthesizing protein 5): enables, IEA; IBA; ISO
